Organism: Schizosaccharomyces pombe
Source: Gene Ontology annotations
Aspect: molecular function
Evidence codes: IEA electronic annotation; ISO sequence orthology

Genes annotated directly (1):
- lys2: enables, IEA; ISO PMID:16491385

GO term: homoaconitate hydratase activity
Catalysis of the reaction: (-)-homoisocitrate = cis-homoaconitate + H2O.
Identifier: GO:0004409
Parent terms: is a hydro-lyase activity
